# ZHX1 (zinc fingers and homeoboxes 1)

Organism: Homo sapiens
Source: ChEA3, Enrichr query co-occurrence library
Content: the 300 genes that most often appear with the factor in gene lists submitted for enrichment analysis

Co-occurring genes (299):
NCOA3, CTDSP2, BHLHE40, NR3C1, EGR1, PRNP, TRAF3, PXDN, PDPK1, MBNL1, PIK3R1, DDR2, HSP90AA1, POLR1G, NDRG1, AHNAK, DLEC1, NFIA, ERBIN, JUN, ZEB2, DST, HOOK2, MBNL2, MTSS1,
LRIG1, TRPS1, ATRX, SERPINB8, KIF5B, RB1, ZEB1, PTEN, GNPDA1, MYC, HOOK1, BCLAF1, IL6ST, KAT2B, FOS, CDKN1A, PRKCSH, ZBTB20, TXNIP, EFNA2, EEA1, HHAT, HIPK3, PKN1, CHD9,
PCMTD1, BBX, YWHAZ, PIGU, NFIB, CHD6, ITPR1, HNRNPU, AURKB, RB1CC1, ARHGAP5, NRIP1, BMPR2, LPP, ARID5B, ZNF148, COLEC11, ITPRID2, ID2, HOOK3, AFF4, HIF1A, PJA2, CPEB4, ABCA1,
SGK1, NR2F2, FN1, PCDHB16, ROCK2, CD44, ZFHX3, ETS1, STAG2, KLF6, ANKRD12, KLF4, RGS2, NFAT5, DPYSL2, JMJD1C, CREBRF, BTG2, TCF7L2, DNPEP, PRPF40A, TCF12, ETNK1, ITM2C, POLR1B,
ARRDC3, ADD3, SMARCA2, PTP4A3, JUNB, DDIT4, PHIP, NR1D2, IGF1R, PDCD4, EPRS1, PIK3CA, TACC1, ASAP1, LCOR, SEMA3C, PHF20L1, APC, NIPBL, LIFR, LNPEP, PAG1, REV3L, ATXN1, ALCAM,
PLK2, OXR1, CELSR1, CCND2, AKT3, CLOCK, FZD9, FEM1C, VIM, CALD1, SNX13, ZMYND11, ASPH, HSPA8, CCND1, TGFBR2, MINDY2, EGFR, ZBTB41, ROCK1, JAK2, KCTD12, HYCC2, MRTFA, HNRNPA2B1,
HSPH1, RTN4, PTP4A1, ZMAT3, PITRM1, CCDC88A, NCOA1, BCL6, SPTBN1, TRIM2, PPP3CA, KMT2C, OSBPL8, ATAD2, THBS1, NRP1, TIMP3, DUSP12, GDNF, ZNF292, MYCBP2, EFR3A, AZIN1, STAT3, MACF1,
WWP1, TAOK1, AKAP11, CCNG1, SPARC, PRKCE, TET2, PSD3, LYST, TOP2B, CSNK1A1, INSL6, TOP1, SEC62, MLF2, UBE3A, CITED2, NFKBIA, NEK7, DENND1B, STAT1, HECA, VCAN, KTN1, TTC3,
MEIS2, INSIG1, RORA, DAAM1, CTNNB1, RUNX1, SGK3, MBD1, SLC38A2, ANXA2, UGP2, CRIM1, FOXO3, SMIM29, GSN, PBX1, TMEM106B, MEF2C, SCAF11, BCL2, CAPN2, SLC39A10, ADAM10, SMAD5, CD2AP,
FOSL2, SLC4A7, TUBA1A, RO60, ZBTB38, ATM, ZNF638, MTUS1, RASA1, NCOA2, SDCBP, GSK3B, MATR3, IRS1, WNK1, SH3BGRL, PBRM1, NFE2L2, DMTF1, TEAD1, SMAD3, TNPO1, ENC1, LIMA1, KIF21A,
AHR, PLPPR3, TGFBR3, IVNS1ABP, TGFBR1, CD164, SP3, TSC22D2, AKAP9, GLUL, FOXP1, PIK3C2A, BNIP3L, UBR3, MARCKS, CHD3, FADS1, FNDC3A, KLF10, HSPB1, KITLG, SPAG9, PDE4D, ANGPT1, RAD21,
ENAH, TMEM123, KLHL24, ANXA1, VLDLR, ATF3, PDE4DIP, SERBP1, IGFBP3, DEK, FANCA, TBL1XR1, CPNE3, CDK6, MAP1B, SLC38A1, CREB1, MELTF, SESN3, RDX, FBXO32, FYN, SKIL, MRPS12
